Gene set: pdgfd
Organism: Homo sapiens
Source: Harmonizome dataset GeneRIF Biological Term Annotations
Set type: biological term
Association: gene-biological term associations from literature-supported statements describing functions of genes
Measurement: association by literature curation
platelet derived growth factor D. The protein encoded by this gene is a member of the platelet-derived growth factor family. The four members of this family are mitogenic factors for cells of mesenchymal origin and are characterized by a core motif of eight cysteines, seven of which are found in this factor. This gene product only forms homodimers and, therefore, does not dimerize with the other three family members. It differs from alpha and beta members of this family in having an unusual N-terminal domain, the CUB domain. Two splice variants have been identified for this gene. [provided by RefSeq, Jul 2008] (NCBI Entrez Gene Database, 80310)

Genes (4):
- PDGFC (platelet derived growth factor C)
- PDGFB (platelet derived growth factor subunit B)
- PDGFRB (platelet derived growth factor receptor beta)
- PDGFD (platelet derived growth factor D)
